microRNA set: metal ion transport (GO:0030001)
Species: Mus musculus
Database: miEAA, GO Annotations indirect mature

microRNAs (20):
- mmu-miR-3097-3p
- mmu-miR-3097-5p
- mmu-miR-466k
- mmu-miR-329-3p
- mmu-miR-466l-5p
- mmu-miR-3065-5p
- mmu-miR-742-3p
- mmu-miR-190a-5p
- mmu-miR-425-5p
- mmu-miR-26a-5p
- mmu-miR-7b-5p
- mmu-miR-466i-5p
- mmu-miR-9-5p
- mmu-miR-362-3p
- mmu-miR-717
- mmu-miR-24-3p
- mmu-miR-340-5p
- mmu-miR-3078-5p
- mmu-miR-466d-5p
- mmu-miR-19b-3p
